NONMMUG024896
Mus musculus, miEAA, NPInter mature

microRNAs (2):
mmu-miR-199a-5p mmu-miR-199b-5p
